Organism: Mus musculus
Source: miEAA, miRPathDB GO Biological process mature

microRNAs (6):
mmu-miR-148a-3p mmu-miR-1960 mmu-miR-378a-3p mmu-miR-509-5p mmu-miR-148b-3p mmu-miR-152-3p

microRNA set: regulation of immunoglobulin secretion
